HOXC10 human tf ARCHS4 coexpression
Homo sapiens, Enrichr library ARCHS4 TFs Coexp

Set type: genes whose expression correlates most with the named gene across public RNA-seq samples
Resource: http://amp.pharm.mssm.edu/archs4

Genes (299):
ABLIM2, ABRA, AC007325.4, AC009336.19, AC013461.1, ACHE, ACO2, ACTA1, ACTN2, ACTN3, ADPRHL1, ADSS1, AGL, AK1, AKT1S1, ALPK3, AMPD1, ANKRD2, ANKRD23, APOBEC2, ART1, ART3, ASB10, ASB12, ASB2,
ASB5, ATP2A1, ATP2A2, BIN1, BTBD1, C10orf71, CA3, CACNA1S, CACNB1, CACNG1, CACNG6, CALML6, CAND2, CAP2, CAPN3, CARM1, CASQ1, CAV3, CDK16, CFL2, CHRNA10, CKM, CKMT2, CLCN1, CLIC5,
CLUH, CMBL, CMYA5, COPZ2, COQ8A, CORO6, COX6A2, COX7A1, CRAT, CRTAP, CS, CSRP3, CTDNEP1, CUEDC1, CYB5R1, DAG1, DCAF6, DDIT4L, DES, DHRS7C, DMPK, DNASE1L1, DUSP13B, DUSP26, DUSP29,
DVL1, DYRK1B, EEF1A2, EGFLAM, EIF4G1, ENDOG, ENO3, ESRRA, EYA4, FABP3, FBP2, FBXO32, FBXO40, FHL1, FHL3, FHOD1, FITM1, FLNC, FXYD1, FYCO1, GAMT, GOT1, GOT2, GPD1L, GYS1,
HDGF, HDLBP, HHATL, HJV, HOXA10, HOXA4, HOXC11, HOXC13, HOXC4, HOXC5, HOXC6, HOXC8, HOXC9, HOXD10, HOXD9, HRC, HSPB2, HSPB2-C11orf52, HSPB6, HSPB7, HSPB8, IDI2, IP6K3, JPH1, JPH2,
KAZALD1, KBTBD12, KBTBD13, KCNJ11, KCNJ12, KCNS3, KIF13A, KIF1C, KLHL30, KLHL31, KLHL38, KLHL40, KLHL41, LBX1, LDB3, LDHD, LMCD1, LMOD2, LRRC14B, LRRC2, LRRC20, LRRC30, LRRC39, LY6K, MACROD1,
MAMSTR, MAP4, MAPK12, MAST2, MB, MFN2, MSS51, MUSTN1, MYADML2, MYBPC1, MYBPC2, MYF6, MYH1, MYH2, MYH7, MYL1, MYL11, MYL2, MYL3, MYLK2, MYO18A, MYO18B, MYOD1, MYOM1, MYOM2,
MYOM3, MYOT, MYOZ1, MYOZ2, MYOZ3, MYPN, NEXN, NFE2L1, NFIC, NIPSNAP2, NMRK2, NRAP, NT5C1A, OBSCN, OGDH, PABPC4, PADI2, PDK2, PDLIM3, PEBP4, PERM1, PFKFB1, PFKM, PGAM2, PGM1,
PHKA1, PIP5K1A, PLCD3, PLCD4, PLPP7, POPDC3, PPDPFL, PPP1R1A, PPP1R27, PPP1R3A, PPP1R3C, PRKACA, PRKAG3, PROB1, PTP4A3, PTPA, PYGM, RAD23A, RAD23B, RAPSN, RBM24, RHOBTB1, RNF123, RP11-451G4.2, RP11-64B16.2,
RP11-766F14.2, RPL3L, RPL7P3, RTN2, RYR1, S100A1, SCN1B, SCN4A, SDHA, SEMA6C, SETD7, SGCA, SGCD, SGCG, SH3BGR, SHISA4, SIX1, SIX2, SLC25A4, SLC29A2, SLC2A4RG, SLC41A1, SLN, SMCO1, SMPX,
SMTNL1, SMTNL2, SMYD1, SNTA1, SPEG, SRL, STAC3, STBD1, STYXL2, SVIL, SYNM, SYNPO, SYNPO2, SYNPO2L, SYPL2, TACC2, TBX1, TBX15, TCAP, TCEA3, TEAD1, TEAD4, TMEM38A, TMEM52, TMOD4,
TNNC1, TNNC2, TNNI1, TNNI2, TNNT1, TNNT3, TPM2, TRDN, TRIM54, TRIM63, TRIM7, TRIP10, TXLNB, UCP3, UNC45B, USP13, VDAC1, VGLL2, WI2-1896O14.1, XIRP2, YBX3, YIPF7, ZBTB47, ZNF768
